microRNA set: negative regulation of cell population proliferation
Species: Mus musculus
Database: miEAA, miRPathDB GO Biological process mature

microRNAs (5):
- mmu-miR-133b-3p
- mmu-miR-135a-5p
- mmu-miR-135b-5p
- mmu-miR-27a-5p
- mmu-miR-2861
